NLGN4Y (Homo sapiens): relations recorded in curated interaction databases

NLGN4Y interacts with HNRNPL (BioGRID) [PMID 28611215]; MAPT (IntAct) [PMID 35063084]; NLGN3 (IntAct/BioGRID) [PMID 28514442, 33961781]; PRIM1 (IntAct/BioGRID) [PMID 28514442, 33961781]; PRIM2 (IntAct/BioGRID) [PMID 28514442, 33961781]; UBB (BioGRID) [PMID 33961781].